GO term: response to acidic pH
Species: Dictyostelium discoideum
Database: Gene Ontology annotations
Description: Any process that results in a change in state or activity of a cell or an organism (in terms of movement, secretion, enzyme production, gene expression, etc.) as a result of a pH stimulus with pH < 7. pH is a measure of the acidity or basicity of an aqueous solution.
Identifier: GO:0010447
Parent terms: is a response to pH
Aspect: biological process
Evidence codes: IDA direct assay; IEA electronic annotation; IMP mutant phenotype

Genes annotated directly (5):
- acaA (adenylate cyclase): involved in, IDA PMID:7883072
- acgA (adenylate cyclase): involved in, IDA PMID:7883072
- hatA (actin binding protein): involved in, IMP PMID:8832405; IEA
- hatB (actin binding protein): acts upstream of or within, IMP PMID:8832405 | involved in, IEA
- hatC (actin binding protein): involved in, IEA
